Transcription factor: ZNF428 (zinc finger protein 428)
Species: Homo sapiens
Database: ChEA3 tissue library, pancreas
Content: genes co-expressed with the factor in samples of this tissue

Co-expressed genes (300):
ALKBH7, NUPR2, MMP24OS, HSD11B1L, CCDC107, MZT2A, MZT2B, TRAPPC5, C18orf32, ABHD14A, HINT2, PTRH1, CCR10, FAM174A, ATP5F1D, CISD3, PGLS, THAP7, CMTM8, SMDT1, GADD45GIP1, TIMM29, RIPPLY2, FAAP20, DNAJC30,
KRT10, TMEM160, SDF2L1, FSCN3, CRB3, SDHAF1, LIN7B, RABAC1, ZNF706, MRPL41, PKIB, SURF1, A1BG, DGCR6, LTC4S, TIMM13, TTC32, OCEL1, MAFF, BBLN, RPS19BP1, SMIM29, B3GALT4, NICOL1, NDUFB7,
PEX39, CHCHD5, RP11-195F19.5, ING2, NDUFAF8, CRYGD, HSD17B14, CRH, TMEM191C, AC241585.1, FDX2, NDUFAF3, GAMT, SERF1A, FBXL15, TRAPPC6A, TRIR, CHLSN, ACYP2, COPE, MICOS13, SPCS1, OGFOD3, RP11-217O12.1, ZNF580,
SHISAL2B, LSMEM2, SURF2, PIN1, ATAD3C, OXLD1, LRRC69, RSPH9, NUDT14, IGLL1, CST3, C19orf73, GUSBP3, ERLN, ZFAND2B, VMA22, CUTA, ATP6V1C2, MRPL34, ANAPC11, PHPT1, MCRIP1, LENG1, COX5B, BEX2,
SCAND1, DNPH1, SMIM19, DCTN3, DGCR6L, C1orf122, OCIAD2, HMGN3, CMC1, NDUFS7, RP11-170N16.1, CCDC152, RPS4XP22, C1QTNF4, ANKRD39, FMC1, FAM174C, ZBED11, SEC61B, MRPL53, RPL3P4, COA5, RP11-864N7.2, COX17, TUSC1,
CTC-260F20.3, FAM229B, MRPL54, WIPF3, NDUFB6, POLR2J, SELENOM, RNF7, MIEN1, C15orf61, DDRGK1, ARL6IP4, CCDC12, MAGIX, TCEAL3, SNCB, CTD-2576F9.1, TUSC2, DUSP23, LYRM9, CATSPERQ, UQCC2, ZNF524, NT5C, LPAR4,
C8orf82, ARPC5L, JOSD2, ATG10, SLC25A4, ANTKMT, B3GAT3, TGFBR3L, NDUFA11, LAMTOR4, RBX1, SPDYA, RTBDN, NDUFB4, CTD-2550O8.5, GPX4, AC009014.3, NME3, CEP15, RPP21, ARL16, TMA7, COX6C, MCMDC2, HOPX,
NBDY, MCEE, CTD-2192J16.22, SSNA1, CNBD2, AK1, GUK1, RP11-452N17.1, ARIH2OS, MCUB, HAGH, PKIG, UQCR11, ZNHIT1, DBP, BEX5, FXYD2, JTB, EGR4, UQCR10, DMAC1, ATP5F1E, DLEC1, METTL23, MPLKIP,
TRAPPC2B, NECAB1, PSENEN, RTL8B, HIGD2A, IDNK, COMMD5, BEX1, FLYWCH2, PIGP, TIMM17B, TMEM134, DDTL, SSR4, PYURF, LSM7, ATP6V1F, PHKG1, CFAP90, C21orf58, SELENOH, SPINK2, POMC, TSTD1, NSG1,
SMIM26, BEX4, AC245100.1, MSRB2, RNASEH2C, SMIM11, AL592183.1, DEMA1, ZNF90, PCP4, CCNQ, ATP6V1G1, DNLZ, LAGE3, SYNE4, NPM2, KIF9, KRABD1, NCBP2AS2, RPS28, SPAG16, CTD-2207O23.10, BLOC1S1, TMEM128, MCAT,
EIF1B, COPRS, GCHFR, OR7E28P, EDF1, EIF1AY, FKBP1B, SPACA9, NDUFA2, MPC1, ZDHHC12, SHOX, INAFM1, NDUFB2, TSTD3P, TMEM219, CYB5A, RAB40B, NUDT16L1, SNHG32, SMIM20, CNTD1, C19orf53, CYSTM1, GFER,
PRADC1, COMTD1, PTS, C12orf57, NDUFA7, MED30, SCGB2A1, CHCHD10, DCXR, RP11-346C16.1, WDR83OS, TOMM7, LRRC75A, SYNGR4, ARMCX7P, NDUFC1, DMRTC1B, ZSWIM7, TCEAL1, ATRAID, FKBP2, CFC1, C19orf25, REX1BD, TAGLN3
